Compound: 2-Methoxy-1,4-naphthoquinone
Species: Homo sapiens
Database: DSigDB
Evidence: ChEMBL activity

Targets (2):
- NFE2L2 (NFE2 like bZIP transcription factor 2): Potency 23109.3 nM
- ATAD5 (ATPase family AAA domain containing 5): Potency 18348.9 nM
